Relations of Homo sapiens DHDDS in curated interaction databases, through Pathway Commons

DHDDS interacts with FOXP4 (IntAct/BioGRID) [PMID 26186194, 28514442, 33961781]; HNF4A (BIND) [PMID 14988562]; HPCA (BioGRID) [PMID 33961781]; LOX (BIND/BioGRID/HPRD) [PMID 15110773]; MAP1LC3B (BioGRID) [PMID 31006538]; MT-ND1 (BioGRID/HPRD) [PMID 15110773]; NPC2 (BIND/BioGRID/HPRD) [PMID 15110773]; NUS1 (IntAct/BioGRID) [PMID 26186194, 28514442, 33961781]; TGFA (BioGRID) [PMID 33961781].
DHDDS is affected by magnesium(2+) (IntAct) [PMID 14681455, 25066056, 32817466, 33077723].
DHDDS is in a complex with NUS1 (IntAct/CORUM) [PMID 14681455, 21572394, 25066056, 32817466, 33077723].